PMC8748772-41467 2021 27778 MOESM5 ESM.xlsx-iProChip MEC1-14 Cells DIA-Unnamed 3 ATR
Homo sapiens, Enrichr library Rummagene kinases

Study: PMC8748772
Set type: gene sets mined from supplementary tables of open-access papers
Resource: https://rummagene.com/

Genes (866):
AARS1, ABCE1, ACAA2, ACADM, ACAT1, ACAT2, ACIN1, ACLY, ACO2, ACOT13, ACOT7, ACP1, ACTBL2, ACTN4, ACTR2, ACTR3, ADH5, ADK, ADSL, AFG3L2, AHCY, AHSA1, AIMP1, AK2, AK6,
AKR1A1, AKR1B1, ALB, ALDH18A1, ALDOA, ALDOC, ALOX5AP, ALYREF, ANP32A, ANP32CP, ANP32E, ANXA11, ANXA2, ANXA2P2, ANXA5, ANXA6, ANXA7, AP2S1, APEH, APEX1, API5, APRT, ARCN1, ARHGDIA, ARHGDIB,
ARL1, ARL3, ARPC1B, ARPC2, ARPC3, ARPC4, ARPC5, ARPC5L, ASNS, ATIC, ATP1A1, ATP2A2, ATP5F1A, ATP5F1B, ATP5F1C, ATP5F1D, ATP5ME, ATP5MF, ATP5MG, ATP5MGL, ATP5MK, ATP5PB, ATP5PD, ATP5PF, ATP5PO,
ATP6V1B2, BID, BLMH, BLTP3A, BLVRA, BOLA2, BOLA2B, BPNT1, BTF3, BUB3, BZW1, C1QBP, CACYBP, CAD, CALM1, CALR, CAND1, CANX, CAP1, CAPN1, CAPRIN1, CAPZA1, CAPZB, CARM1, CAT,
CBX3, CCAR2, CCDC124, CCT2, CCT3, CCT4, CCT5, CCT6A, CCT7, CCT8, CD47, CD48, CD74, CDK1, CEP72, CFAP74, CFL1, CHCHD3, CHD4, CHMP1A, CIRBP, CKAP5, CLIC1, CLNS1A, CLTC,
CMPK1, CNDP2, CNN2, COPA, COPB1, COPB2, COPZ1, CORO1A, COTL1, COX4I1, COX5A, COX5B, COX6C, COX7A2, COX7A2P2, COXFA4, CPNE1, CPNE3, CPOX, CPSF6, CREB1, CRKL, CS, CSDE1, CSE1L,
CSK, CSTA, CSTB, CTSC, CTSD, CYB5B, CYB5R3, CYCS, DAD1, DARS1, DBNL, DCXR, DDB1, DDOST, DDX17, DDX18, DDX21, DDX39A, DDX3X, DDX42, DDX46, DDX5, DDX6, DECR1, DEK,
DHCR24, DHX15, DHX9, DIABLO, DLD, DLST, DNAJA2, DNAJB11, DNAJC8, DNAJC9, DNMT1, DPM1, DPYSL5, DRG1, DSTN, DUT, EARS2, ECH1, EEF1A1, EEF1A1P5, EEF1B2, EEF1D, EEF1G, EEF2, EFHD2,
EFTUD2, EHD1, EHD4, EIF2AK2, EIF2B1, EIF2S1, EIF2S2, EIF3A, EIF3B, EIF3D, EIF3E, EIF3F, EIF3G, EIF3I, EIF3K, EIF4A1, EIF4A3, EIF4G1, EIF4H, EIF5A, EIF5AL1, EIF5B, EIF6, ELAVL1, ELOB,
EMG1, ENO1, ENOPH1, EPRS1, ERAP1, ERP29, ERP44, ETF1, ETFB, EWSR1, EXOSC2, EZR, FABP5, FABP5P3, FAF2, FARSA, FARSB, FASN, FAU, FBL, FDPS, FEN1, FERMT3, FH, FKBP11,
FKBP1A, FKBP1C, FKBP2, FKBP4, FLNA, FNBP1, FUBP1, FUS, FXR1, G3BP1, GANAB, GAPDH, GART, GCN1, GDI2, GFM1, GLO1, GLRX3, GMPS, GNL3, GOT1, GOT2, GPI, GPX1, GPX4,
GRB2, GRHPR, GRPEL1, GSR, GSS, GSTO1, GSTP1, GTF2I, H1-5, H2AC21, HACD3, HADHA, HADHB, HARS1, HBA1, HBA2, HCLS1, HDAC1, HDGF, HDLBP, HEATR1, HINT1, HLA-DQB1, HLA-DQB2, HLA-DRA,
HLA-DRB1, HLA-DRB3, HLA-DRB4, HLA-DRB5, HMGB1, HMGB2, HNRNPA2B1, HNRNPA3, HNRNPC, HNRNPCL1, HNRNPCL2, HNRNPCL4, HNRNPD, HNRNPDL, HNRNPH1, HNRNPH3, HNRNPK, HNRNPL, HNRNPM, HNRNPR, HNRNPU, HPRT1, HSD17B10, HSD17B4, HSP90AA1,
HSP90AA4P, HSP90AB1, HSP90AB3P, HSP90B1, HSP90B2P, HSPA4, HSPA4L, HSPA5, HSPA8, HSPA9, HSPB1, HSPD1, HSPE1, HSPH1, HYOU1, IARS1, IDH2, IDH3A, IDH3B, IGF2BP3, ILF2, ILF3, IMMT, IMPA1, IMPDH2,
IPO5, IQGAP1, IRAG2, IRF4, ISG15, ITIH2, ITSN2, KARS1, KHDRBS1, KHSRP, KPNA2, KPNB1, KRT1, KRT10, KRT14, KRT16, KRT2, KRT5, KRT9, LAMP1, LAP3, LARP1, LBR, LCP1, LDHA,
LDHB, LETM1, LGALS1, LGALS3, LMAN1, LMAN2, LMNA, LMNB1, LMNB2, LONP1, LPXN, LRBA, LRPPRC, LRRC47, LRRC59, LSM2, LSM3, LSM4, LSM6, LSM7, LSP1, LTF, LUC7L2, LYPLA1, LYZ,
MACROH2A1, MAD2L1, MAP4, MAPK1, MAPRE1, MAT2A, MAT2B, MCM2, MCM3, MCM4, MCM5, MCM6, MCM7, MDH1, MDH2, ME2, MIX23, MKI67, MLEC, MNDA, MOB3A, MRPL49, MRPS22, MRPS23, MRPS28,
MRTO4, MS4A1, MSN, MT-CO2, MTA2, MTCH2, MTHFD1, MTHFD2, MX1, MX2, MYDGF, MYH9, MYL6, MYO1G, MZB1, NAA50, NACA, NAMPT, NAP1L1, NARS1, NASP, NAT10, NCAPD2, NCAPH, NDUFS3,
NEDD8, NHP2, NIPBL, NKX2-6, NME1, NONO, NOP2, NOP56, NPEPPS, NPM1, NUCLEOLIN, NUDC, NUDT21, NUDT5, NUF2, NUP210, OCIAD1, OLA1, OTUB1, OXCT1, P4HB, PA2G4, PABPC1, PABPC3, PABPC4,
PABPN1, PAICS, PARK7, PARP1, PCK2, PCNA, PCNP, PDAP1, PDCD10, PDCD4, PDCD5, PDCD6IP, PDE12, PDHA1, PDHB, PDIA3, PDIA4, PDIA6, PDLIM1, PDXDC1, PDXDC2P, PEBP1, PES1, PFAS, PFDN1,
PFDN5, PFKP, PFN1, PGAM5, PGD, PGK1, PGLS, PHB1, PHB2, PHF5A, PHGDH, PIP, PKM, PLCG1, PLCG2, PLIN3, PMVK, PNP, PNPT1, POLD2, POLDIP3, POR, PPA1, PPA2, PPAT,
PPIA, PPIB, PPIF, PPM1G, PPP1CA, PPP1CC, PPP1R7, PPP2R1A, PRDX1, PRDX2, PRDX3, PRDX4, PRDX5, PRDX6, PRKCD, PRKCSH, PRKDC, PRMT1, PRMT5, PRPF19, PRPF40A, PRPF8, PRSS1, PRSS2, PRSS3,
PRSS3P2, PSAT1, PSIP1, PSMA1, PSMA2, PSMA3, PSMA4, PSMA5, PSMA6, PSMA7, PSMB1, PSMB3, PSMB4, PSMB5, PSMB6, PSMB7, PSMB8, PSMB9, PSMC1, PSMC2, PSMC3, PSMC4, PSMC5, PSMC6, PSMD1,
PSMD11, PSMD12, PSMD13, PSMD14, PSMD2, PSMD3, PSMD4, PSMD6, PSMD8, PSME1, PSME2, PSME3, PSPC1, PTBP1, PTGES3, PTMA, PTPN1, PTPN6, PTPRC, PTPRF, PUF60, PYCR1, PYHIN1, RAB14, RAB2A,
RAB5C, RAB7A, RAC1, RAC2, RACK1, RAD23A, RAD23B, RALY, RAN, RANBP1, RANBP2, RANGAP1, RAP1A, RARS1, RASAL3, RBBP4, RBM14, RBM14-RBM4, RBM25, RBM39, RCC1, RCC2, REEP5, RHOG, RNH1,
RPL10A, RPL11, RPL12, RPL13, RPL13A, RPL14, RPL15, RPL17, RPL18, RPL19, RPL21, RPL22, RPL23, RPL23A, RPL24, RPL27, RPL27A, RPL3, RPL30, RPL31, RPL32, RPL34, RPL35A, RPL36, RPL38,
RPL4, RPL5, RPL6, RPL7, RPL7A, RPL8, RPL9, RPLP0, RPLP0P6, RPLP2, RPN1, RPN2, RPS10, RPS11, RPS12, RPS13, RPS14, RPS15A, RPS16, RPS18, RPS19, RPS2, RPS20, RPS21, RPS23,
RPS24, RPS25, RPS28, RPS3, RPS3A, RPS4X, RPS5, RPS6, RPS7, RPS8, RPS9, RPSA, RPSA2, RRM1, RRP1, RRP15, RRP1B, RRP9, RSL1D1, RTCB, RTN4, RUVBL1, RUVBL2, SAR1A, SARNP,
SART3, SEC11A, SEC22B, SERPINB6, SERPINB9, SET, SETSIP, SF3A3, SF3B2, SF3B3, SFPQ, SFXN1, SH3BGRL, SHMT2, SKP1, SLC25A10, SLC25A12, SLC25A3, SLC25A5, SLC3A2, SLIRP, SMARCA5, SMARCE1, SMC2, SMC4,
SNAP23, SND1, SNRNP200, SNRNP70, SNRPA1, SNRPB2, SNRPD1, SNRPD2, SNRPD3, SNRPE, SNU13, SNW1, SNX1, SNX2, SNX5, SOD1, SON, SORL1, SPCS2, SPTAN1, SPTBN1, SRM, SRP14, SRP68, SRPRB,
SRRM2, SRRT, SRSF1, SRSF3, SRSF5, SRSF6, SRSF7, SRSF9, SSR1, SSR4, SSRP1, STAT1, STIP1, STMN1, STT3A, SUB1, SUCLG2, SUMO1, SUPT16H, SYNCRIP, SYNE2, SYNE3, SYNGR2, SYPL1, TACC3,
TAGLN2, TALDO1, TAPBP, TARS1, TBCA, TBL1XR1, TBL3, TBR1, TCEA1, TCERG1, TCP1, TECR, TFAM, TFG, TFRC, THRAP3, THYN1, TIMM13, TIMM8A, TKT, TLN1, TM9SF2, TM9SF4, TMED10, TMED9,
TMEM109, TMEM167A, TMEM41B, TMEM97, TMPO, TNPO1, TOMM70, TOP1, TOP2A, TPD52, TPD52L2, TPI1, TPM3, TPP2, TPR, TPX2, TRA2A, TRA2B, TRAP1, TRIM28, TRIM45, TTC1, TUBA4A, TUBB, TUBB4B,
TUFM, TWF2, TXN, TXNL1, U2AF1, U2AF2, U2SURP, UBA1, UBA2, UBE2K, UBLCP1, UBXN1, UCHL5, UFD1, UPF2, UQCRC1, USP14, USP5, USP7, VARS1, VCP, VDAC1, VDAC2, VDAC3, VPS26A,
VPS35, VRK1, WDR1, XPO5, XRCC5, XRCC6, YARS1, YWHAB, YWHAE, YWHAG, YWHAH, YWHAQ, YWHAZ, ZC3HAV1, ZNF207, ZRANB3
